GO term: apoptosome
Species: Drosophila melanogaster
Database: Gene Ontology annotations
Description: A multisubunit protein complex involved in the signaling phase of the apoptotic process. In mammals it is typically composed of seven Apaf-1 subunits bound to cytochrome c and caspase-9. A similar complex to promote apoptosis is formed from homologous gene products in other eukaryotic organisms.
Identifier: GO:0043293
Parent terms: is a protein-containing complex; part of cytosol
Aspect: cellular component
Evidence codes: IDA direct assay; IPI physical interaction

Genes annotated directly (2):
- Dronc (Death regulator Nedd2-like caspase): part of, IDA PMID:21220123; IPI PMID:25644603
- Dark (Death-associated APAF1-related killer): part of, IDA PMID:21220123; IPI PMID:25644603
